microRNA set: ZNF212
Species: Homo sapiens
Database: miEAA, miRTarBase mature

microRNAs (24):
hsa-miR-6851-5p, hsa-miR-3150b-3p, hsa-miR-4784, hsa-miR-6134, hsa-miR-3689d, hsa-miR-361-3p, hsa-miR-1914-3p, hsa-miR-4715-3p, hsa-miR-6858-3p, hsa-miR-103b, hsa-miR-5196-5p, hsa-miR-6729-3p, hsa-miR-4676-5p, hsa-miR-575, hsa-miR-125b-5p, hsa-miR-6887-3p, hsa-miR-6738-5p, hsa-miR-5194, hsa-miR-665, hsa-miR-4747-5p, hsa-miR-4646-5p, hsa-miR-765, hsa-miR-744-5p, hsa-miR-6077
